Organism: Rattus norvegicus
Source: Gene Ontology annotations
Aspect: biological process
Evidence codes: ISS sequence or structural similarity

Genes annotated directly (3):
- Calm1 (calmodulin 1): involved in, ISS
- Calm2 (calmodulin 2): involved in, ISS
- Calm3 (calmodulin 3): involved in, ISS

GO term: negative regulation of ryanodine-sensitive calcium-release channel activity
Any process that decreases the activity of a ryanodine-sensitive calcium-release channel. The ryanodine-sensitive calcium-release channel catalyzes the transmembrane transfer of a calcium ion by a channel that opens when a ryanodine class ligand has been bound by the channel complex or one of its constituent parts.
Identifier: GO:0060315
Parent terms: is a negative regulation of release of sequestered calcium ion into cytosol; is a regulation of ryanodine-sensitive calcium-release channel activity; is a negative regulation of calcium ion transmembrane transporter activity
